Organism: Gallus gallus
Source: Gene Ontology annotations
Aspect: molecular function
Evidence codes: IEA electronic annotation

Genes annotated directly (1):
- IP6K3: enables, IEA

GO term: inositol hexakisphosphate 6-kinase activity
Catalysis of the reaction: ATP + 1D-myo-inositol hexakisphosphate = ADP + 6-diphospho-1D-myo-inositol (1,2,3,4,5)pentakisphosphate.
Identifier: GO:0000831
Parent terms: is a inositol hexakisphosphate kinase activity
